Phenotype: abnormal associative learning
Species: Mus musculus
Database: Mouse Genome Informatics, Mammalian Phenotype annotations of single-gene genotypes
Description: anomaly in the ability to change the frequency or form of a behavior as a result of the influence of the environment
Identifier: MP:0002062
Synonyms: abnormal conditioning behavior; abnormal conditioning behaviour; neurological/behavioral: conditioning defect; neurological/behavioural: conditioning defect
Parent terms: is a abnormal learning/memory/conditioning
Child terms with annotated genes: abnormal cued conditioning behavior (159); abnormal avoidance learning behavior (93); abnormal contextual conditioning behavior (205); abnormal operant conditioning behavior (13); abnormal conditioned emotional response (4); abnormal eye blink conditioning behavior (10); abnormal latent inhibition of conditioning behavior (6); abnormal conditioned place preference behavior (35)
Further genes annotated only to more specific terms: 366

Genes whose perturbation gives this phenotype (24):
- Nlrp6 (NLR family, pyrin domain containing 6): Nlrp6<tm1Opaz>/Nlrp6<tm1Opaz> PMID:20923861
- Pogz (pogo transposable element with ZNF domain): Pogz<em1Tnkw>/Pogz<+> PMID:32103003
- Lpar5 (lysophosphatidic acid receptor 5): Lpar5<tm1Zcv>/Lpar5<tm1Zcv> PMID:23039190
- Fmr1 (fragile X messenger ribonucleoprotein 1): Fmr1<tm1Cgr>/Y PMID:16093389
- Fez1 (fasciculation and elongation protein zeta 1): Fez1<tm1Kei>/Fez1<tm1Kei> PMID:18647754
- Ehmt1 (euchromatic histone methyltransferase 1): Ehmt1<tm1Yshk>/Ehmt1<+> PMID:23175442
- Gria1 (glutamate receptor, ionotropic, AMPA1 (alpha 1)): Gria1<tm1Rlh>/Gria1<tm1Rlh> PMID:18455244; Gria1<tm5Rlh>/Gria1<tm5Rlh> PMID:18455244
- Grm5 (glutamate receptor, metabotropic 5): Grm5<tm1Rod>/Grm5<tm1Rod> PMID:30401923
- Slc18a2 (solute carrier family 18 (vesicular monoamine), member 2): Slc18a2<tm1Mca>/Slc18a2<+> PMID:17898223
- Gpr88 (G-protein coupled receptor 88): Gpr88<tm1.1(cre/GFP)Rpa>/Gpr88<tm1.1(cre/GFP)Rpa> PMID:23064379
- Th (tyrosine hydroxylase): Th<tm1Tna>/Th<+> PMID:10704516
- Homer2 (homer scaffolding protein 2): Homer2<tm1Mhd>/Homer2<tm1Mhd> PMID:15294147
- Atxn1 (ataxin 1): Atxn1<tm1Hzo>/Atxn1<+> PMID:22053053
- Limk1 (LIM domain kinase 1): Limk1<tm1Zpj>/Limk1<tm1Zpj> PMID:12123613
- Mapt (microtubule-associated protein tau): Mapt<tm1(Mecp2)Jae>/Mapt<tm1(Mecp2)Jae> PMID:22378884
- Gpr6 (G protein-coupled receptor 6): Gpr6<tm1Dgen>/Gpr6<tm1Dgen> PMID:17934457
- Mecp2 (methyl CpG binding protein 2): Mecp2<tm1Pplt>/Y PMID:16467389
- Eif4ebp2 (eukaryotic translation initiation factor 4E binding protein 2): Eif4ebp2<tm1Klan>/Eif4ebp2<tm1Klan> PMID:16237163
- Wfs1 (wolframin ER transmembrane glycoprotein): Wfs1<tm1Yoka>/Wfs1<tm1Yoka> PMID:18343518
- Arx (aristaless related homeobox): Arx<tm1.1Jno>/Y PMID:19587282
- Rps6ka3 (ribosomal protein S6 kinase A3): Rps6ka3<tm1.1Kry>/Rps6ka3<tm1.1Kry> PMID:23742761
- Chrnb2 (cholinergic receptor nicotinic beta 2 subunit): Chrnb2<tm1.1Cont>/Chrnb2<tm1.1Cont> PMID:20603624
- Nos3 (nitric oxide synthase 3, endothelial cell): Nos3<tm1Plh>/Nos3<tm1Plh> PMID:15305857
- Gnai1 (G protein subunit alpha i1): Gnai1<tm1Drs>/Gnai1<tm1Drs> PMID:14715142; Gnai1<tm1Drs>/Gnai1<+> PMID:14715142
